# type 2 immune response

Organism: Bos taurus
Source: Gene Ontology annotations
Aspect: biological process
Evidence codes: IBA biological aspect of ancestor; IEA electronic annotation; ISS sequence or structural similarity

An immune response which is associated with resistance to extracellular organisms such as helminths and pathological conditions such as allergy, which is orchestrated by the production of particular cytokines, most notably IL-4, IL-5, IL-10, and IL-13, by any of a variety of cell types including T-helper 2 cells, eosinophils, basophils, mast cells, and nuocytes, resulting in enhanced production of certain antibody isotypes and other effects.

Genes annotated directly (2):
- BCL6 (BCL6 transcription repressor): involved in, IBA; ISS PMID:9171827
- TRAF3IP2 (TRAF3 interacting protein 2): involved in, IEA

Further genes annotated to more specific terms (3):
- MYB (MYB proto-oncogene, transcription factor)
- BATF (basic leucine zipper ATF-like transcription factor)
- KMT2A (lysine methyltransferase 2A)

Identifier: GO:0042092
Parent terms: is a immune response
Child terms with annotated genes: T-helper 2 cell differentiation (3)
